Organism: Homo sapiens
Source: ChEA3 tissue library, all tissues
Content: genes co-expressed with the factor in samples of this tissue

Co-expressed genes (300):
DBX1, ETV1, ASCL1, RND3, MAP2, OTP, PAX3, KLHDC8A, RFX4, CKB, ROBO1, PFN2, SNCAIP, SEPTIN11, DLL3, FZD3, WSCD1, RFTN2, CCND2, HELT, GPM6B, SOX6, PCDHB2, SLC1A3, COLGALT2,
SHD, SEPTIN2, SPAG9, CHD7, TLX1, LBX1, MSX1, SALL1, TCF4, NCAN, APC, CRB1, TRIB2, HDAC9, UBE2E3, NRCAM, RGMB, ZEB1, TIA1, TTYH1, NREP, TLE1, RCN2, BCHE, EXOC5,
IGDCC4, SYT11, PON2, SEMA5B, MARCKS, MPDZ, WSB1, HES6, TAGLN3, CDH2, SALL3, QKI, ZNF260, POU3F2, CEP170, FBXO21, ZNF286A, CBX5, NKAIN3, ARMH4, ST18, ST8SIA2, CRISPLD1, RO60, HNRNPA1,
TUBA1A, MN1, RP11-579O24.1, DCX, MAGED2, PNMA1, CRMP1, TUBB, SOX8, PTPRD, RP11-326C3.16, SCD5, DPYSL2, MAGED1, SMARCAD1, PHF6, PDGFRA, RUFY3, GNAI3, PCDHGB4, SGCB, CNN3, SOX4, ARMS2, DLL1,
TSPAN3, PGBD3, SCHIP1, C3orf70, NTRK2, NOVA1, LRP4, ENC1, PJA2, CNR1, KIAA1958, ATF7IP, PCDHGC3, ITGB8, PCDHGB9P, FAT3, NKAIN4, IFT81, CHD9, OLIG1, RFX3, SLC35F1, KIF15, NHSL1, POU3F3,
MAGED4B, LRIG1, RNF180, STOX2, CDC42EP4, RTL6, PHYHIPL, NLGN3, HNRNPDL, POU3F4, ENAH, FNBP1L, SETBP1, WNK3, MID1, FAUP2, TOP2B, PTPRS, JAG1, ZKSCAN1, GSTA4, PTPRZ1, TSPAN11, MAGI1, ERCC6L2,
YWHAQ, TUBB3, KIF1B, NONO, ARMCX3, ZNF521, NF1, REV3L, CAPRIN1, HDAC2, TOX3, PTPRG, RBBP4, RSPRY1, GRIA4, SMARCE1, IPO9, MEIS2, DCLK2, CRABP1, OLIG2, SMOC1, KDM5B, PTN, EPHA3,
FAM181B, HACD3, FEZ1, HAT1, LHFPL6, DBI, SRP9, TMEM108, KIF21A, ZNF460, MACIR, JAM3, SEPTIN7, SLC10A4, SOX11, DCHS1, NLGN1, EIF4G2, TRIM9, PUM1, HIP1, PCDHA11, ABI2, AGO1, FGFBP3,
DOK5, HEPN1, TET1, DPYSL5, FIGN, MMP16, PSRC1, MEGF11, SRGAP3, MKLN1, CSMD3, SOX21, GRIA2, STMN1, CORO2B, STXBP4, STON1, GNG2, TUBB2B, BCAN, MSI2, SOX5, VANGL2, ZNF84, DCTN4,
FAM13C, KCNJ10, STK32B, NUDT11, ARHGAP21, EFCAB7, CCDC14, MAPK10, MIB1, SPAST, ZNF423, C14orf132, TMEM237, GRIK3, FXYD6, TMEM47, MAML2, ELOVL2, SH3BP4, PGAP1, ZNF737, EDNRB, DDX5, PAQR8, CKAP5,
GTF2I, BOC, MACROH2A2, RBMX, TENM4, MARCKSL1, ADGRB3, SCN1A, CBFA2T2, RAP2A, SMARCA5, STK32A, RIMKLB, APCDD1, LDLRAD3, HNRNPRP1, RHBDL3, AFAP1, KLHL4, FAM110B, MEX3B, DPYSL4, SACS, NELL2, CASK,
PROKR1, ZMYM4, USP11, PRTFDC1, SNTG1, SUMO2, ZBED5, ZNF532, SPATA6, ATOH8, DDR1, CDO1, POGZ, ANGPTL1, ATF2, FBXO11, MYH10, RB1, SRI, TRIM2, LRP6, KLHL25, TFDP2, MYEF2, CSRP2

Transcription factor: TCF12 (transcription factor 12)
